GO term: NADH dehydrogenase (quinone) (non-electrogenic) activity
Species: Dictyostelium discoideum
Database: Gene Ontology annotations
Description: Catalysis of the reaction: NADH + H+ + a quinone = NAD+ + a quinol.
Identifier: GO:0050136
Parent terms: is a NADH dehydrogenase activity; is a NAD(P)H dehydrogenase (quinone) activity
Aspect: molecular function
Evidence codes: IEA electronic annotation; ISS sequence or structural similarity

Genes annotated directly (3):
- DDB_G0271532 (pyridine nucleotide-disulphide oxidoreductase, NAD-binding region domain-containing protein): enables, IEA
- DDB_G0288729 (zinc-containing alcohol dehydrogenase): enables, ISS
- DDB_G0295661 (pyridine nucleotide-disulphide oxidoreductase, NAD-binding region domain-containing protein): enables, IEA
